Organism: Homo sapiens
Source: Harmonizome dataset Pathway Commons Protein-Protein Interactions
Set type: interacting protein
Association: protein-protein associations from low-throughput or high-throughput protein-protein interaction data
Measurement: association by data aggregation

Genes (81):
- ITPR2 (inositol 1,4,5-trisphosphate receptor type 2)
- TRPC4AP (transient receptor potential cation channel subfamily C member 4 associated protein)
- CACNB2 (calcium voltage-gated channel auxiliary subunit beta 2)
- CACNG4 (calcium voltage-gated channel auxiliary subunit gamma 4)
- ATP2B4 (ATPase plasma membrane Ca2+ transporting 4)
- HTR3A (5-hydroxytryptamine receptor 3A)
- CACNG2 (calcium voltage-gated channel auxiliary subunit gamma 2)
- TRPC3 (transient receptor potential cation channel subfamily C member 3)
- TRPC4 (transient receptor potential cation channel subfamily C member 4)
- CACNB1 (calcium voltage-gated channel auxiliary subunit beta 1)
- TPCN1 (two pore segment channel 1)
- CNGB1 (cyclic nucleotide gated channel subunit beta 1)
- TRPC6 (transient receptor potential cation channel subfamily C member 6)
- ITPR3 (inositol 1,4,5-trisphosphate receptor type 3)
- HTR3B (5-hydroxytryptamine receptor 3B)
- RYR2 (ryanodine receptor 2)
- TNNT1 (troponin T1, slow skeletal type)
- TRPM8 (transient receptor potential cation channel subfamily M member 8)
- CATSPER3 (cation channel sperm associated 3)
- TNNI2 (troponin I2, fast skeletal type)
- TRPV5 (transient receptor potential cation channel subfamily V member 5)
- TRPM1 (transient receptor potential cation channel subfamily M member 1)
- TRPM6 (transient receptor potential cation channel subfamily M member 6)
- CACNA2D2 (calcium voltage-gated channel auxiliary subunit alpha2delta 2)
- TRPV4 (transient receptor potential cation channel subfamily V member 4)
- TRIM63 (tripartite motif containing 63)
- ITPR1 (inositol 1,4,5-trisphosphate receptor type 1)
- TRPM2 (transient receptor potential cation channel subfamily M member 2)
- CATSPERB (catsper channel auxiliary subunit beta)
- CACNB4 (calcium voltage-gated channel auxiliary subunit beta 4)
- CATSPER4 (cation channel sperm associated 4)
- TRPM7 (transient receptor potential cation channel subfamily M member 7)
- TRPV3 (transient receptor potential cation channel subfamily V member 3)
- ATP2B2 (ATPase plasma membrane Ca2+ transporting 2)
- TCP10L (t-complex 10 like)
- ORAI1 (ORAI calcium release-activated calcium modulator 1)
- TNNT2 (troponin T2, cardiac type)
- TRPC1 (transient receptor potential cation channel subfamily C member 1)
- MCOLN3 (mucolipin TRP cation channel 3)
- TPCN2 (two pore segment channel 2)
- CDK1 (cyclin dependent kinase 1)
- TRPV6 (transient receptor potential cation channel subfamily V member 6)
- UBC (ubiquitin C)
- ATP2B1 (ATPase plasma membrane Ca2+ transporting 1)
- HTR3C (5-hydroxytryptamine receptor 3C)
- CACNA1D (calcium voltage-gated channel subunit alpha1 D)
- CATSPER1 (cation channel sperm associated 1)
- UBE2C (ubiquitin conjugating enzyme E2 C)
- MCOLN1 (mucolipin TRP cation channel 1)
- CATSPERG (catsper channel auxiliary subunit gamma)
- TNNI1 (troponin I1, slow skeletal type)
- TNNI3 (troponin I3, cardiac type)
- TRPM3 (transient receptor potential cation channel subfamily M member 3)
- CACNA1A (calcium voltage-gated channel subunit alpha1 A)
- CLIC2 (CLIC family member 2)
- CACNA1E (calcium voltage-gated channel subunit alpha1 E)
- ATP2B3 (ATPase plasma membrane Ca2+ transporting 3)
- MCOLN2 (mucolipin TRP cation channel 2)
- TRPC7 (transient receptor potential cation channel subfamily C member 7)
- TRPC5 (transient receptor potential cation channel subfamily C member 5)
- FKBP1B (FKBP prolyl isomerase 1B)
- TRPA1 (transient receptor potential cation channel subfamily A member 1)
- CACNB3 (calcium voltage-gated channel auxiliary subunit beta 3)
- RBM15B (RNA binding motif protein 15B)
- CACNA1B (calcium voltage-gated channel subunit alpha1 B)
- CATSPER2 (cation channel sperm associated 2)
- SRI (sorcin)
- TRPV1 (transient receptor potential cation channel subfamily V member 1)
- TRDN (triadin)
- RYR3 (ryanodine receptor 3)
- HTR3D (5-hydroxytryptamine receptor 3D)
- CACNA1C (calcium voltage-gated channel subunit alpha1 C)
- CNGA1 (cyclic nucleotide gated channel subunit alpha 1)
- STIM1 (stromal interaction molecule 1)
- RYR1 (ryanodine receptor 1)
- POLR2G (RNA polymerase II subunit G)
- TRPV2 (transient receptor potential cation channel subfamily V member 2)
- P2RX1 (purinergic receptor P2X 1)
- CATSPERD (catsper channel auxiliary subunit delta)
- CNN1 (calponin 1)
- CACNA2D3 (calcium voltage-gated channel auxiliary subunit alpha2delta 3)

Gene list: TNNC1
troponin C type 1 (slow). Troponin is a central regulatory protein of striated muscle contraction, and together with tropomyosin, is located on the actin filament. Troponin consists of 3 subunits: TnI, which is the inhibitor of actomyosin ATPase; TnT, which contains the binding site for tropomyosin; and TnC, the protein encoded by this gene. The binding of calcium to TnC abolishes the inhibitory action of TnI, thus allowing the interaction of actin with myosin, the hydrolysis of ATP, and the generation of tension. Mutations in this gene are associated with cardiomyopathy dilated type 1Z. [provided by RefSeq, Oct 2008] (NCBI Entrez Gene Database, 7134)
Link: http://www.ncbi.nlm.nih.gov/gene/7134
